Organism: Drosophila melanogaster
Source: GTRD 18.06
Method: at least one ChIP-seq meta-cluster of the factor in the promoter, -1000 to +100 bp from the transcription start site

Bound genes (268):
Adck1, Alg3, Alh, Arl1, Art3, aru, ASPP, asRNA:CR44429, asRNA:CR44512, asRNA:CR45481, asRNA:CR45928, Atat, Atet, bbg, betaggt-I, bgcn, Boot, brat, Brf, brm, Btk, bves, bwa, cact, CBP,
Cds, CenG1A, CG10098, CG10628, CG1105, CG11151, CG11357, CG12299, CG1275, CG12877, CG13101, CG13506, CG13921, CG13933, CG13949, CG14100, CG14762, CG14968, CG1607, CG1635, CG17075, CG1792, CG18549, CG18659, CG1888,
CG1907, CG1965, CG2698, CG2993, CG30379, CG31174, CG31431, CG32243, CG33672, CG34126, CG3437, CG3552, CG42379, CG42380, CG42381, CG45064, CG45065, CG4596, CG4676, CG5098, CG5131, CG5335, CG5535, CG5757, CG5973,
CG6345, CG6428, CG6966, CG7183, CG7639, CG7694, CG7841, CG7988, CG8079, CG8306, CG8320, CG8353, CG8360, CG8372, CG8526, CG8728, CG8892, CG9004, CG9030, CG9147, CG9175, CG9399, CG9467, CG9674, chif,
chn, cindr, cm, cnn, Coq7, CROT, Cyp6u1, Dp1, DUBAI, Dus2, Dus3, E(spl)mdelta-HLH, E23, eag, eEF1gamma, eIF2Bbeta, eIF6, Elp5, EMC6, f-cup, FBgn0027885, FBgn0035707, FBgn0036999, FBgn0086031, FBgn0259704,
FBgn0259705, FBgn0264816, Fbw5, Fbxl4, Fdh, Fkbp14, for, fray, fws, gce, GCS2beta, gdl, gdl-ORF39, gish, Golgin97, Gprk2, gro, Gs2, HmgZ, Hr96, Hsp27, Hydr1, imd, InR, Iswi,
Kank, Kmn2, Lamtor3, larp, Lectin-galC1, Lk6, lncRNA:CR31044, lncRNA:CR31840, lncRNA:CR33218, lncRNA:CR34335, lncRNA:CR42794, lncRNA:CR43287, lncRNA:CR44339, lncRNA:CR44723, lncRNA:CR44810, lncRNA:CR45643, lncRNA:CR45906, Lon, Mal-A5, mars, MED30, MFS10, mir-4981, mir-9378, Mkk4,
Mnat9, Mon1, moody, mrj, MRP, mRpL23, mRpL24, mRpL41, mRpS10, mRpS2, mRpS23, Mvk, NC2alpha, Nelf-E, ninaB, ninaG, NK7.1, Nrg, nudC, Oatp30B, org-1, PAPLA1, Pax, pdgy, Pex11ab,
ph-p, pico, PIG-F, PIG-M, PIG-Q, Pih1D1, PNPase, PolD2, Ptpmeg2, px, Qsox1, RapGAP1, Rbsn-5, rdgC, Reph, REPTOR, Rev1, Ripalpha, RluA-1, Rme-8, RpL14, RpL23A, RpL24, RpL7, Rtnl1,
sds22, Sema1a, sgll, Shc, sick, sima, SLIRP2, sloth1, sloth2, sls, snoRNA:Me28S-A982a, snoRNA:Me28S-G3255a, snoRNA:Or-aca5, snoRNA:Psi28S-2949, snoRNA:U49:66Da, snoRNA:U49:66Db, Sox14, sp3, spi, spri, Sptz, Stt3A, Tace, Thor, Tina-1,
Tmem18, Toll-7, TRAM, tRNA:Asp-GTC-1-4, Trp1, Tsp5D, U2af50, Uba2, Ufsp1, Ugalt, Uhg4, Vha16-5, vls, Wdr37, wrd, Z600, ZnT63C, zpg

Factor: CG10462 (uncharacterized protein)
